GO term: acetyl-CoA hydrolase activity
Species: Pseudomonas aeruginosa PAO1
Database: Gene Ontology annotations
Description: Catalysis of the reaction: acetyl-CoA + H2O = acetate + CoA + H+.
Identifier: GO:0003986
Parent terms: is a acyl-CoA hydrolase activity
Aspect: molecular function
Evidence codes: IBA biological aspect of ancestor

Genes annotated directly (1):
- PA5445 (coenzyme A transferase): enables, IBA
